# MAGEA2B

Organism: Homo sapiens
Source: miEAA, miRTarBase mature

microRNAs (2):
- hsa-miR-9-5p
- hsa-miR-98-5p
